Organism: Homo sapiens
Source: Harmonizome dataset GeneSigDB Published Gene Signatures
Set type: PubMedID
Association: gene-PubMedID associations by PubMedID of publication reporting gene signature
Measurement: association by data aggregation

Genes (19):
MIR106A MIR129-1 MIR130A MIR141 MIR15B MIR16-1 MIR194-1 MIR200B MIR21 MIR23B MIR24-1 MIR27B MIR30C1 MIR585 MIR617 MIR622 MIR623 MIR631 MIR638

Gene list: 20028859-Table2
Study: PMID:20028859
Link: http://genesigdb.org/genesigdb/signaturedetail.jsp?signatureId=20028859-Table2
